hemolytic disease of the fetus
Homo sapiens, Alliance of Genome Resources disease annotations

A microcytic anemia that is characterized by Rho(D) incompatibility, which may develop when a woman with Rh-negative blood is impregnated by an individual with Rh-positive blood and conceives a fetus with Rh-positive blood, sometimes resulting in hemolysis.

Identifier: DOID:1098
Synonyms: alloimmune HDFN; EF - erythroblastosis foetalis; Erythroblastosis Fetali; Erythroblastosis Fetalis; fetal erythroblastosis; haemolytic disease due to rhesus isoimmunisation
Parent terms: is a microcytic anemia; is a immune system disease; is a Fetal Diseases; is a Infant, Newborn, Diseases
Child terms with annotated genes: Hydrops Fetalis (4)
Evidence codes: IAGP association of genotype and phenotype

Associated genes (1):
- FCGR2A (Fc gamma receptor IIa): implicated, IAGP PMID:19129718

Further genes annotated to more specific terms (4):
- EPHB4 (EPH receptor B4)
- LBR (lamin B receptor)
- MDFIC (MyoD family inhibitor domain containing)
- PIEZO1 (piezo type mechanosensitive ion channel component 1 (Er blood group))
